transketolase activity
Danio rerio, Gene Ontology annotations

Catalysis of the reversible transfer of a 2-carbon ketol group (CH2OH-CO-) from a ketose phosphate donor to an aldose phosphate acceptor.

Identifier: GO:0004802
Parent terms: is a transketolase or transaldolase activity
Aspect: molecular function
Evidence codes: IBA biological aspect of ancestor; IEA electronic annotation

Genes annotated directly (1):
- tkta (transketolase a): enables, IEA; IBA
